HBEGF (Homo sapiens): relations recorded in curated interaction databases

HBEGF interacts with ADGRE5 (BioGRID) [PMID 33961781]; APP (BioGRID) [PMID 33009641]; BAG1 (BioGRID/HPRD) [PMID 11340068]; BCL6 (BioGRID) [PMID 17392284, 19337254]; CD44 (BioGRID/HPRD) [PMID 7532176, 33961781]; CD82 (BioGRID/HPRD) [PMID 10749879]; CD9 (HPRD) [PMID 1939101]; EGFR (IntAct/BioGRID/HPRD) [PMID 9135143, 12725245, 15358134, 28988771]; ERBB4 (IntAct/HPRD) [PMID 9135143]; FBLN1 (HPRD) [PMID 11846885]; FGFR3 (IntAct) [PMID 32814053]; GPC1 (BioGRID) [PMID 27576135, 33961781]; GPC4 (BioGRID) [PMID 33961781]; GSN (IntAct) [PMID 32814053]; LTBP3 (HPRD) [PMID 11846885]; MMP7 (BioGRID/HPRD) [PMID 11825873]; NR3C1 (BioGRID) [PMID 31182584]; NRDC (BioGRID/HPRD) [PMID 11432822]; OCLN (BioGRID) [PMID 33961781]; S100A4 (IntAct) [PMID 19740107]; ZBTB16 (BioGRID/HPRD) [PMID 14597771, 15219838].